GO term: regulation of viral transcription
Species: Mus musculus
Database: Gene Ontology annotations
Description: Any process that modulates the frequency, rate or extent of the transcription of the viral genome.
Identifier: GO:0046782
Parent terms: is a regulation of viral process
Regulates: regulates viral transcription
Child terms with annotated genes: negative regulation of viral transcription (17); positive regulation of viral transcription (5)
Aspect: biological process
Evidence codes: IEA electronic annotation; ISO sequence orthology; ISS sequence or structural similarity

Genes annotated directly (1):
- Tarbp2 (TARBP2, RISC loading complex RNA binding subunit): involved in, IEA; ISS; ISO

Further genes annotated to more specific terms (22):
- Csprs (component of Sp100-rs)
- Dhx9 (DExH-box helicase 9)
- Hexim1 (hexamethylene bis-acetamide inducible 1)
- Ifitm3 (interferon induced transmembrane protein 3)
- Ifitm6 (interferon induced transmembrane protein 6)
- Ifitm7 (interferon induced transmembrane protein 7)
- Larp7 (La ribonucleoprotein 7, transcriptional regulator)
- Map3k1 (mitogen-activated protein kinase kinase kinase 1)
- Mdfic (MyoD family inhibitor domain containing)
- Mid2 (midline 2)
- Pfn1 (profilin 1)
- Rsf1 (remodeling and spacing factor 1)
- Sp100 (nuclear antigen Sp100)
- Trim11 (tripartite motif-containing 11)
- Trim13 (tripartite motif-containing 13)
- Trim14 (tripartite motif-containing 14)
- Trim21 (tripartite motif-containing 21)
- Trim27 (tripartite motif-containing 27)
- Trim31 (tripartite motif-containing 31)
- Trim32 (tripartite motif-containing 32)
- Trim62 (tripartite motif-containing 62)
- Zfp36 (zinc finger protein 36)
